Relations of Homo sapiens FOS in curated interaction databases, through Pathway Commons

FOS interacts with ABL1 (BioGRID) [PMID 18619508]; ACACB (IntAct/BioGRID) [PMID 35140242]; ACP3 (BioGRID) [PMID 33961781]; ACTR3 (IntAct/BioGRID) [PMID 35140242]; ADAMTSL4 (IntAct) [PMID 32814053]; AGO2 (BioGRID) [PMID 31805275]; AGTPBP1 (IntAct) [PMID 20195357]; AHCY (IntAct/BioGRID) [PMID 25609649]; AKAP5 (BioGRID) [PMID 31182485]; AMY2B (IntAct) [PMID 20195357]; ANKHD1 (IntAct/BioGRID) [PMID 25609649]; ANKRD17 (IntAct/BioGRID) [PMID 25609649]; ANP32E (IntAct/BioGRID) [PMID 20195357]; APLP1 (IntAct) [PMID 20195357]; APP (IntAct/BioGRID) [PMID 20195357]; AQP1 (IntAct/BioGRID) [PMID 25416956]; ARFGAP1 (IntAct/BioGRID) [PMID 25416956]; ARHGDIB (IntAct) [PMID 32814053]; ARID1A (IntAct/BioGRID) [PMID 35140242]; ARID1B (IntAct/BioGRID) [PMID 35140242]; ARID2 (IntAct/BioGRID) [PMID 35140242]; ARID3A (IntAct/BioGRID) [PMID 35140242]; ARID3B (IntAct/BioGRID) [PMID 35140242]; ARL6IP4 (IntAct/BioGRID) [PMID 20195357]; ARL8B (BioGRID) [PMID 33961781].
FOS interacts with ARPC3 (IntAct/BioGRID) [PMID 35140242]; ASCL4 (IntAct) [PMID 32814053]; ASF1A (BioGRID) [PMID 23602572]; ASH2L (IntAct/BioGRID) [PMID 35140242]; ATF2 (BIND/IntAct/BioGRID/HPRD) [PMID 1827203, 1828107, 9671405, 12805554, 15546613, 20102225 and 8 more]; ATF3 (IntAct/BioGRID) [PMID 23661758]; ATF4 (BIND/IntAct/DIP/BioGRID) [PMID 1827203, 12805554, 20102225, 23661758, 25241761]; ATF7 (BIND/IntAct/BioGRID/HPRD) [PMID 12805554, 15867431, 20102225, 25609649, 26186194, 28514442 and 1 more]; ATP5ME (IntAct/BioGRID) [PMID 20195357]; ATRNL1 (IntAct) [PMID 20195357]; BACH1 (IntAct) [PMID 20102225]; BATF (HPRD) [PMID 8570175]; BCL3 (BioGRID/HPRD) [PMID 10497212]; BCL7A (IntAct/BioGRID) [PMID 35140242]; BCL7C (IntAct/BioGRID) [PMID 35140242]; BCL9 (IntAct/BioGRID) [PMID 35140242]; BECN1 (IntAct) [PMID 32814053]; BRD7 (IntAct/BioGRID) [PMID 35140242]; BRMS1 (BioGRID) [PMID 36197962]; BTBD10 (IntAct) [PMID 20195357]; BUD23 (IntAct) [PMID 20195357]; C19orf25 (IntAct) [PMID 32814053]; CABP1 (IntAct/BioGRID) [PMID 20195357]; CACYBP (IntAct) [PMID 20195357]; CALHM4 (BioGRID) [PMID 33961781].
FOS interacts with CALM1 (BioGRID) [PMID 35140242]; CALM2 (IntAct/BioGRID) [PMID 35140242]; CALM3 (BioGRID) [PMID 35140242]; CALML3 (BioGRID) [PMID 33961781]; CALML5 (BioGRID) [PMID 33961781]; CAMSAP2 (IntAct) [PMID 20195357]; CANX (IntAct/BioGRID) [PMID 35140242]; CARM1 (BioGRID) [PMID 18511550]; CCDC120 (IntAct/BioGRID) [PMID 32296183]; CCDC158 (IntAct) [PMID 20195357]; CCND1 (BioGRID) [PMID 10567390, 23549086]; CEBPA (IntAct/BioGRID) [PMID 23661758]; CEBPE (IntAct/BioGRID) [PMID 23661758]; CEBPG (BIND/IntAct/BioGRID/HPRD) [PMID 7665092, 12805554, 23661758, 31467278]; CENPO (IntAct/BioGRID) [PMID 25416956, 25609649]; CFAP57 (HPRD) [PMID 15867431]; CHEK2 (IntAct/BioGRID) [PMID 25609649]; CHMP3 (IntAct) [PMID 20195357]; CIC (IntAct/BioGRID) [PMID 35140242]; CLPX (HPRD) [PMID 15530430]; CLU (IntAct/BioGRID) [PMID 20195357]; COLEC10 (HPRD) [PMID 16236267]; COMMD10 (IntAct) [PMID 32814053]; COP1 (IntAct/BioGRID) [PMID 25609649, 26186194, 26496610, 28514442, 33961781, 35140242]; COPS4 (IntAct/BioGRID) [PMID 20195357].
FOS interacts with COPS6 (BioGRID) [PMID 32289284]; CREB5 (BIND/IntAct/BioGRID) [PMID 12805554, 25416956, 26186194, 28514442, 32296183, 33961781]; CREBBP (IntAct/BioGRID) [PMID 10487758, 11782371, 16055710, 35140242]; CRYAB (BioGRID) [PMID 33961781]; CRYBG1 (BioGRID) [PMID 33961781]; CSNK1D (BioGRID) [PMID 33961781]; CSNK2A1 (BioGRID/HPRD) [PMID 9685505]; CSNK2A2 (HPRD) [PMID 9685505]; CST6 (BioGRID) [PMID 33961781]; CUL2 (IntAct) [PMID 20195357]; CYTH4 (IntAct/BioGRID) [PMID 25416956, 31515488]; DBN1 (IntAct/BioGRID) [PMID 35140242]; DDA1 (IntAct/BioGRID) [PMID 35140242]; DDB1 (IntAct/BioGRID) [PMID 35140242]; DDIT3 (BIND/IntAct/BioGRID/HPRD) [PMID 10523647, 12805554, 20102225, 23661758, 26264872, 29997244 and 2 more]; DDX17 (BioGRID) [PMID 17226766]; DET1 (IntAct/BioGRID) [PMID 26186194, 28514442, 33961781, 35140242]; DNMT3L (BioGRID) [PMID 24952347]; DPF1 (IntAct/BioGRID) [PMID 35140242]; DPF2 (IntAct/BioGRID) [PMID 35140242]; DSG4 (BioGRID) [PMID 33961781]; DUSP14 (BioGRID) [PMID 33961781]; E2F1 (BIND) [PMID 11799067, 15706352, 15731768]; E2F2 (BIND) [PMID 15706352]; E2F3 (BIND) [PMID 15706352].
FOS interacts with E2F4 (BIND) [PMID 11799067, 15525513, 15706352, 15782160]; EDF1 (IntAct) [PMID 8164657, 10567391]; EEF1D (IntAct/BioGRID/HPRD) [PMID 15867431, 25609649]; EGFR (BIND/IntAct/BioGRID) [PMID 15950906, 25241761, 31444232]; EIF2B4 (IntAct) [PMID 32814053]; ELK1 (HPRD) [PMID 7540136]; ELK4 (BIND/HPRD) [PMID 7540136, 9130707]; ENKD1 (IntAct/BioGRID) [PMID 32296183]; EP300 (IntAct/BioGRID) [PMID 11287611, 19064921, 21937452, 24069158]; EP400 (IntAct/BioGRID) [PMID 20195357, 35140242]; EPHB2 (HPRD) [PMID 7816602]; ERG (HPRD) [PMID 11278640]; ESF1 (IntAct) [PMID 20195357]; ESR1 (IntAct/BioGRID) [PMID 17317669, 25303530]; ETS1 (HPRD) [PMID 8557686]; ETS2 (BioGRID/HPRD) [PMID 9334186]; FAAP100 (IntAct/BioGRID) [PMID 25609649]; FAM20C (IntAct) [PMID 22582013]; FAM50A (IntAct) [PMID 20195357]; FHL3 (BioGRID) [PMID 27107012]; FIP1L1 (IntAct) [PMID 20195357]; FNBP1L (IntAct/BioGRID) [PMID 26496610]; FOSB (IntAct/DIP/BioGRID) [PMID 22308434, 25609649]; FOSL2 (BIND/DIP) [PMID 12805554, 22308434]; GAMT (IntAct/BioGRID) [PMID 21988832].
FOS interacts with GATA3 (IntAct) [PMID 25303530]; GATA4 (HPRD) [PMID 9207128]; GLB1 (IntAct/BioGRID) [PMID 21988832]; GLO1 (IntAct/BioGRID) [PMID 25609649]; GNG11 (IntAct/BioGRID) [PMID 25416956]; GNL2 (IntAct) [PMID 20195357]; GOLM1 (IntAct) [PMID 20195357]; GPBP1L1 (IntAct) [PMID 32814053]; GRB10 (IntAct) [PMID 32814053]; GRHPR (IntAct/BioGRID) [PMID 21988832]; GTF2E2 (BioGRID) [PMID 8628277]; GTF2F1 (BioGRID) [PMID 8628277]; GTF2F2 (BioGRID/HPRD) [PMID 8628277]; GYG2 (BioGRID) [PMID 33961781]; H4C1 (BioGRID) [PMID 30804502]; H4C11 (BioGRID) [PMID 30804502]; H4C12 (BioGRID) [PMID 30804502]; H4C13 (BioGRID) [PMID 30804502]; H4C14 (BioGRID) [PMID 30804502]; H4C15 (BioGRID) [PMID 30804502]; H4C16 (BioGRID) [PMID 30804502]; H4C2 (BioGRID) [PMID 30804502]; H4C3 (BioGRID) [PMID 30804502]; H4C4 (BioGRID) [PMID 30804502]; H4C5 (BioGRID) [PMID 30804502].
FOS interacts with H4C6 (BioGRID) [PMID 30804502]; H4C8 (BioGRID) [PMID 30804502]; H4C9 (BioGRID) [PMID 30804502]; HEPHL1 (BioGRID) [PMID 33961781]; HIF1A (BioGRID) [PMID 23549086]; HIRA (BioGRID) [PMID 23602572]; HIVEP1 (IntAct/BioGRID) [PMID 35140242]; HMGB1 (IntAct/BioGRID) [PMID 31694235]; HNF1A (BioGRID/HPRD) [PMID 11134330]; HOXD10 (BIND) [PMID 15950906]; HOXD13 (IntAct/BioGRID) [PMID 25609649]; HSD17B4 (IntAct/BioGRID) [PMID 26496610]; HSP90B1 (IntAct) [PMID 20195357]; HSPA1A (IntAct/BioGRID) [PMID 20195357]; HSPA1B (IntAct/BioGRID) [PMID 20195357]; HSPA7 (BioGRID) [PMID 20195357]; IDS (IntAct) [PMID 20195357]; IL11 (BioGRID) [PMID 23549086]; IL2 (IntAct) [PMID 20557936]; IQCJ-SCHIP1 (HPRD) [PMID 15867431]; ITGB3BP (IntAct) [PMID 32814053]; JADE2 (IntAct) [PMID 32814053]; JAG1 (BIND) [PMID 16023595]; JUN (BIND/IntAct/DIP/BioGRID/HPRD) [PMID 2119000, 7816143, 8380166, 8397339, 8440710, 8617242 and 49 more]; JUNB (BIND/IntAct/DIP/BioGRID/HPRD) [PMID 1406655, 12805554, 16511568, 18048365, 20102225, 20195357 and 11 more].
FOS interacts with JUND (BIND/IntAct/BioGRID/HPRD) [PMID 11431474, 12193410, 12805554, 19015316, 20102225, 20195357 and 7 more]; KBTBD7 (IntAct/BioGRID) [PMID 25609649]; KDM2A (IntAct/BioGRID) [PMID 20936779]; KDM2B (IntAct/BioGRID) [PMID 26725323, 35140242]; KDM6A (IntAct/BioGRID) [PMID 35140242]; KHSRP (BIND/IntAct/BioGRID) [PMID 15175153, 25609649]; KLF15 (IntAct) [PMID 32814053]; KMT2C (IntAct/BioGRID) [PMID 35140242]; KMT2D (IntAct/BioGRID) [PMID 35140242]; KRTAP19-5 (IntAct) [PMID 32814053]; LAS1L (IntAct) [PMID 20195357]; LIMA1 (IntAct/BioGRID) [PMID 35140242]; LIPT1 (IntAct/BioGRID) [PMID 35140242]; LMNA (HPRD) [PMID 16452503]; LMO3 (IntAct/BioGRID) [PMID 25416956]; LMO7 (BioGRID) [PMID 30586711]; LPIN1 (IntAct) [PMID 32814053]; LRRC15 (BioGRID) [PMID 33961781]; LRRC59 (IntAct) [PMID 20195357]; LUZP4 (IntAct/BioGRID) [PMID 25416956]; LYG2 (BioGRID) [PMID 33961781]; MAF (BioGRID/HPRD) [PMID 8108109, 21163924, 23661758]; MAFB (BIND/IntAct/BioGRID) [PMID 12805554, 20102225, 23661758]; MAFF (IntAct/BioGRID) [PMID 23661758]; MAN1A2 (IntAct) [PMID 20195357].
FOS interacts with MAP1B (IntAct/BioGRID) [PMID 20195357]; MAP3K7 (HPRD) [PMID 11397816]; MAPK1 (BioGRID/HPRD) [PMID 7816602, 11431474]; MAPK3 (BioGRID) [PMID 16123044]; MAPK7 (BioGRID) [PMID 17018293]; MAPK9 (IntAct/BioGRID) [PMID 25609649]; MARK3 (IntAct) [PMID 20195357]; MATR3 (IntAct) [PMID 20195357]; MAZ (IntAct/BioGRID) [PMID 19028685]; MDM2 (BioGRID) [PMID 31182485]; MECOM (IntAct/DIP) [PMID 22308434]; MED17 (IntAct/BioGRID) [PMID 26496610]; MED8 (IntAct/BioGRID) [PMID 35140242]; MEN1 (BioGRID) [PMID 23508102]; MID1IP1 (IntAct/BioGRID) [PMID 35140242]; MITF (BioGRID/HPRD) [PMID 9918847]; MPRIP (IntAct/BioGRID) [PMID 35140242]; MTERF4 (IntAct/BioGRID) [PMID 20195357]; MTMR1 (IntAct/BioGRID) [PMID 25609649]; MYH14 (IntAct/BioGRID) [PMID 35140242]; MYL12A (IntAct/BioGRID) [PMID 35140242]; MYL6B (IntAct/BioGRID) [PMID 35140242]; MYO18A (IntAct/BioGRID) [PMID 35140242]; MYO1B (IntAct/BioGRID) [PMID 35140242]; MYO1C (IntAct/BioGRID) [PMID 35140242].
FOS interacts with MYO1D (IntAct/BioGRID) [PMID 35140242]; MYO5A (IntAct/BioGRID) [PMID 35140242]; MYO5C (IntAct/BioGRID) [PMID 35140242]; MYO6 (IntAct/BioGRID) [PMID 35140242]; NACA (BioGRID) [PMID 9488446]; NCL (IntAct) [PMID 20195357]; NCOA1 (BioGRID/HPRD) [PMID 9642216, 10847592, 18511550]; NCOA2 (BioGRID) [PMID 18511550]; NCOA3 (BioGRID) [PMID 18511550]; NCOA6 (BioGRID) [PMID 10847592]; NCOR2 (IntAct/BioGRID/HPRD) [PMID 10777532, 20195357]; NEFM (IntAct/BioGRID) [PMID 20195357]; NELFB (BioGRID) [PMID 15530430]; NEU2 (BioGRID) [PMID 33961781]; NFAT5 (BioGRID) [PMID 18056707]; NFATC1 (IntAct/BioGRID) [PMID 25609649, 27637333]; NFATC2 (BIND/IntAct/DIP/BioGRID/HPRD) [PMID 8397339, 9510247, 18172215, 27637333]; NFATC2IP (IntAct/BioGRID) [PMID 25609649]; NFATC3 (HPRD) [PMID 9121455]; NFE2L1 (IntAct) [PMID 20102225]; NFIA (IntAct/BioGRID) [PMID 35140242]; NFIB (IntAct/BioGRID) [PMID 35140242]; NFIC (IntAct/BioGRID) [PMID 35140242]; NFIX (IntAct/BioGRID) [PMID 25609649]; NFKB1 (HPRD) [PMID 9468519].
FOS interacts with NMI (BIND) [PMID 9781816]; NPIPA1 (IntAct) [PMID 20195357]; NPM1 (IntAct) [PMID 35140242]; NQO1 (BioGRID) [PMID 20498278]; NR1I3 (IntAct) [PMID 32814053]; NR2F1 (IntAct/BioGRID) [PMID 25609649]; NR2F6 (IntAct/BioGRID) [PMID 25609649]; NR3C1 (HPRD) [PMID 14522952]; OPTN (HPRD) [PMID 15867431]; PADI3 (BioGRID) [PMID 33961781]; PAGR1 (IntAct/BioGRID) [PMID 35140242]; PAXIP1 (IntAct/BioGRID) [PMID 35140242]; PBRM1 (IntAct/BioGRID) [PMID 35140242]; PGRMC1 (IntAct/BioGRID) [PMID 35140242]; PHB1 (IntAct/BioGRID) [PMID 24380853, 35140242]; PIK3CA (IntAct) [PMID 32814053]; PIK3R1 (IntAct) [PMID 32814053]; PIN1 (IntAct/BioGRID) [PMID 16123044, 32296183]; PKNOX2 (IntAct) [PMID 20195357]; PKP1 (BioGRID) [PMID 33961781]; PKP2 (IntAct) [PMID 20195357]; PLCD1 (BioGRID) [PMID 33961781]; PML (BioGRID/HPRD) [PMID 9671405]; PNN (IntAct) [PMID 20195357]; POLR2E (IntAct/BioGRID) [PMID 21900206].
FOS interacts with POU2F1 (HPRD) [PMID 14522952]; PPIG (IntAct) [PMID 20195357]; PPM1B (IntAct) [PMID 20195357]; PPP1R12A (IntAct/BioGRID) [PMID 20195357, 25609649]; PPP2R1A (IntAct/BioGRID) [PMID 35140242]; PPP2R2A (IntAct/BioGRID) [PMID 35140242]; PRKAA2 (IntAct/BioGRID) [PMID 25416956]; PRKACA (HPRD) [PMID 8248197]; PRKAR2A (BioGRID) [PMID 31182485]; PRMT5 (IntAct) [PMID 32814053]; PSMA3 (BioGRID) [PMID 36291102]; PSMC5 (IntAct/BioGRID/HPRD) [PMID 8710853, 25416956, 29892012, 31515488]; RAB11B (IntAct) [PMID 32814053]; RAB8A (IntAct/BioGRID) [PMID 35140242]; RAI14 (IntAct/BioGRID) [PMID 35140242]; RARA (IntAct) [PMID 25303530]; RB1 (BioGRID/HPRD) [PMID 8475068, 9545246]; RBBP5 (IntAct/BioGRID) [PMID 35140242]; RBL2 (BIND) [PMID 15525513]; RBM4 (IntAct) [PMID 32814053]; RBM6 (IntAct) [PMID 20195357]; RELA (BIND/IntAct/DIP/BioGRID/HPRD) [PMID 10488148, 18172215]; RGS7 (IntAct) [PMID 20195357]; RIGI (BioGRID) [PMID 32513696]; RPL35A (IntAct/BioGRID) [PMID 35140242].
FOS interacts with RPS11 (IntAct) [PMID 20195357]; RPS17 (IntAct) [PMID 20195357]; RPS25 (IntAct) [PMID 20195357]; RPS6KA1 (HPRD) [PMID 8248197]; RPS6KA2 (BioGRID) [PMID 7623830]; RPS6KA4 (BioGRID/HPRD) [PMID 9792677]; RPUSD4 (IntAct) [PMID 32814053]; RRP12 (IntAct) [PMID 20195357]; RSL1D1 (IntAct/BioGRID) [PMID 35140242]; RUNX1 (BioGRID/HPRD) [PMID 11274169, 11641401]; RUNX2 (BioGRID/HPRD) [PMID 11274169, 11641401]; S100A3 (BioGRID) [PMID 33961781]; SBF2 (IntAct) [PMID 20195357]; SCGB1A1 (IntAct) [PMID 32814053]; SCHIP1 (HPRD) [PMID 15867431]; SELENBP1 (BioGRID) [PMID 33961781]; SERBP1 (IntAct) [PMID 20195357]; SERPINB13 (BioGRID) [PMID 33961781]; SET (IntAct/BioGRID) [PMID 20195357]; SF3A3 (IntAct) [PMID 20195357]; SH2D1A (IntAct) [PMID 32814053]; SH2D1B (IntAct) [PMID 32814053]; SIRPG (IntAct) [PMID 32814053]; SIRT1 (BioGRID) [PMID 20042607]; SLC4A10 (IntAct) [PMID 20195357].
FOS interacts with SLX4IP (BIND) [PMID 16023595]; SMAD2 (IntAct) [PMID 20195357]; SMAD3 (BioGRID/HPRD) [PMID 9732876, 21829441]; SMAD4 (HPRD) [PMID 9732876]; SMARCA2 (IntAct/BioGRID) [PMID 35140242]; SMARCA4 (IntAct/BioGRID) [PMID 35140242]; SMARCB1 (IntAct/BioGRID) [PMID 35140242]; SMARCC1 (IntAct/BioGRID) [PMID 25609649, 35140242]; SMARCC2 (IntAct/BioGRID) [PMID 25609649, 35140242]; SMARCD1 (IntAct/BioGRID/HPRD) [PMID 11053448, 35140242]; SMARCD2 (IntAct/BioGRID) [PMID 35140242]; SMARCD3 (IntAct/BioGRID) [PMID 35140242]; SMARCE1 (IntAct/BioGRID) [PMID 25609649, 35140242]; SMYD3 (BIND) [PMID 15235609]; SPI1 (BioGRID) [PMID 9681824]; SPINK5 (BioGRID) [PMID 33961781]; SRA1 (BioGRID) [PMID 20398657]; SRF (BIND) [PMID 15610731]; SRPK1 (IntAct) [PMID 23602568]; SS18 (IntAct/BioGRID) [PMID 35140242]; SS18L1 (IntAct/BioGRID) [PMID 35140242]; SSBP1 (IntAct/BioGRID) [PMID 35140242]; SSU72 (IntAct/BioGRID) [PMID 25609649]; SSX2 (BioGRID) [PMID 35140242]; SSX2B (BioGRID) [PMID 35140242].
FOS interacts with STAT1 (IntAct/BioGRID/HPRD) [PMID 12788789, 25241761]; STAT3 (BIND) [PMID 11134330, 11356008, 15950906]; STK40 (IntAct/BioGRID) [PMID 25609649, 26186194, 28514442, 33961781, 35140242]; SUMO1 (HPRD) [PMID 16055710]; SUMO2 (HPRD) [PMID 16055710]; SUMO3 (HPRD) [PMID 16055710]; SUPT6H (IntAct) [PMID 20195357]; SVIL (IntAct/BioGRID) [PMID 35140242]; TAF1 (BioGRID/HPRD) [PMID 8065335]; TBP (DIP/BioGRID/HPRD) [PMID 7685215, 8065335, 16055710]; TCL1A (IntAct/DIP/BioGRID) [PMID 19064921]; TENT5B (IntAct/BioGRID) [PMID 32296183]; TLE1 (IntAct/BioGRID) [PMID 35140242]; TLE5 (IntAct/BioGRID) [PMID 35140242]; TLN2 (IntAct) [PMID 20195357]; TMEM185A (IntAct) [PMID 32814053]; TMOD2 (IntAct/BioGRID) [PMID 35140242]; TMOD3 (IntAct/BioGRID) [PMID 35140242]; TMSB10 (IntAct) [PMID 20195357]; TNFAIP1 (IntAct) [PMID 32814053]; TP53 (BioGRID) [PMID 31182485]; TPM1 (IntAct/BioGRID) [PMID 35140242]; TPM3 (IntAct/BioGRID) [PMID 35140242]; TPM4 (IntAct/BioGRID) [PMID 35140242]; TPR (IntAct) [PMID 20195357].
FOS interacts with TRAPPC13 (IntAct/BioGRID) [PMID 25609649]; TRIB1 (IntAct/BioGRID) [PMID 25609649, 35140242]; TRIM24 (IntAct/BioGRID) [PMID 35140242]; TRIM33 (IntAct/BioGRID) [PMID 35140242]; TRO (HPRD) [PMID 15867431]; TSC22D3 (BioGRID/HPRD) [PMID 11397794]; TSPAN2 (IntAct/BioGRID) [PMID 21988832]; TSPYL4 (IntAct) [PMID 20195357]; TUBB2B (IntAct) [PMID 20195357]; UBE2D1 (BioGRID) [PMID 8524278]; UBE2I (BioGRID) [PMID 16055710, 16236267, 17709345]; UBE2L3 (BioGRID) [PMID 8524278]; UBN1 (BioGRID) [PMID 23602572]; UBR1 (BioGRID) [PMID 17018293]; ULBP3 (IntAct) [PMID 32814053]; USF1 (IntAct/BioGRID) [PMID 25416956]; USF2 (IntAct/BioGRID/HPRD) [PMID 1589769, 25416956]; USP16 (IntAct) [PMID 20195357]; UTP4 (IntAct/BioGRID) [PMID 26496610]; VARS1 (IntAct/BioGRID) [PMID 25609649, 26186194, 28514442, 33961781]; VDR (BioGRID) [PMID 10330159]; VEGFA (BioGRID) [PMID 23549086]; VSIG8 (BioGRID) [PMID 33961781]; WDR1 (IntAct/BioGRID) [PMID 35140242]; WDR88 (IntAct) [PMID 32814053].
FOS interacts with WIZ (IntAct/BioGRID) [PMID 35140242]; XBP1 (BioGRID/HPRD) [PMID 1903538]; YEATS4 (IntAct/BioGRID) [PMID 25609649, 26186194, 33961781]; YWHAB (IntAct) [PMID 20195357]; YY1 (DIP) [PMID 22308434]; ZFP91 (IntAct) [PMID 20195357]; ZFYVE9 (IntAct) [PMID 20195357]; ZMYM6 (IntAct) [PMID 20195357]; ZNF133 (IntAct/BioGRID) [PMID 20195357]; ZNF232 (IntAct) [PMID 32814053]; ZNF622 (IntAct) [PMID 20195357]; ZNF652 (IntAct) [PMID 20195357]; ZNG1A (IntAct) [PMID 32814053].
FOS is in a complex with ATF2 (IntAct) [PMID 14681455, 20102225, 23661758, 28186491, 31799611]; ATF3 (IntAct) [PMID 14681455, 23661758, 28186491, 32922364]; ATF4 (IntAct) [PMID 14681455, 23661758, 28186491, 28566324]; ATF7 (IntAct) [PMID 14681455, 20102225, 23661758, 28186491]; BACH1 (IntAct) [PMID 14681455, 20102225, 23661758, 28186491, 33809182]; ERG (CORUM) [PMID 11278640]; ETS2 (CORUM) [PMID 9334186]; JUN (IntAct/CORUM) [PMID 7816143, 8628277, 9334186, 9443941, 9510247, 9732876 and 8 more]; MAZ (CORUM) [PMID 19028685]; NFATC2 (IntAct/CORUM) [PMID 9510247, 12370307, 14668816, 14681455]; SMAD3 (CORUM) [PMID 9732876]; SMAD4 (CORUM) [PMID 9732876].